# PMC8463077-elife-67312-supp3.xlsx-JUN And TEAD Motif proximal-GNS JUN

Organism: Homo sapiens
Source: Enrichr library Rummagene transcription factors
Set type: gene sets mined from supplementary tables of open-access papers
Resource: https://rummagene.com/

Genes (153):
AAK1, ACSS2, ADAP1, ADIPOR1, AKAP10, ALOX5AP, ARPP19, ATAD1, ATXN10, AXL, B3GALNT2, BAIAP2L1, BCKDHB, BLTP3B, BSCL2, C5AR1, CCDC121, CCDC57, CD34, CHML, CIRBP, CLCN3, CLIP1, CNNM4, CRLS1,
CSNK1E, CYB5A, DDX24, DENND3, DHODH, DLST, DMXL2, DNAJC7, DUSP14, EEA1, EHD1, ELP3, EML2, ERAP1, ERP29, ETS1, FAF2, FAM13A, FAP, FCSK, FGGY, FKBP15, FKBP9, FPGS, GM2A,
GPN1, GTF2F2, HIVEP1, HSD17B12, IARS1, INTU, ITGB1, ITGB5, KLF10, KNTC1, LEMD2, MBP, MED20, MGST1, MICAL2, MRPL46, MRPS11, MYL12A, MYL12B, NCOA1, NDUFAF2, NDUFV2, NEDD4L, NFKB2, NKIRAS1,
NKIRAS2, NLRP3, NR1D2, NSMAF, OPN3, P4HA2, PARN, PARP10, PCID2, PDCD6, PDLIM2, PDXK, PEA15, PIK3C2B, PLA2G6, PLEKHA7, PLEKHM1, PRIM2, PTPRF, PUS7, RAB11FIP3, RAB11FIP5, RAB24, RASGRP3, RBM27,
RFX2, RHBDD2, RHBDF1, RNF11, RSRC2, S100A16, SAMSN1, SEC16B, SH3GL1, SH3TC1, SLC12A6, SLC20A1, SLFN12, SLFN12L, SNAP23, SNX14, SNX8, SPOP, SSH1, STAT3, STX17, TACC2, TALDO1, TAX1BP1, TBC1D14,
TBK1, TBL1X, TBL1Y, TFAP2A, THNSL2, TK2, TLE5, TMEM170B, TMEM50A, TMSB10, TPD52L2, TPTEP2-CSNK1E, TRIP6, UBAC2, UBE2F, VAC14, VPS72, WDR13, WDR81, WSB2, XPNPEP1, XPO6, ZBTB38, ZCCHC2, ZFPM2,
ZMYND11, ZNF217, ZNF395

Study: PMC8463077
